Organism: Caenorhabditis elegans
Source: WormEnrichr library Anatomic Associations WormBase 2018
Set type: genes associated with an anatomical structure

Genes (29):
- bbs-2 (BBSome complex member bbs-2)
- flp-6 (QQDSEVEREMM)
- lov-1 (Location of vulva defective 1)
- unc-130 (Forkhead box protein unc-130)
- mec-6 (Mechanosensory abnormality protein 6)
- che-2 (WD_REPEATS_REGION domain-containing protein)
- mab-21 (Protein male abnormal 21)
- osm-5 (Intraflagellar transport protein 88 homolog)
- atp-2 (ATP synthase subunit beta, mitochondrial)
- arl-6 (ADP-ribosylation factor-like protein 6)
- nphp-4 (uncharacterized protein)
- che-13 (Intraflagellar transport protein che-13)
- bbs-1 (BBSome complex member BBS1)
- arl-13 (ADP-ribosylation factor-like protein 13B)
- sop-3 (Mediator complex subunit 1;Mediator of RNA polymerase II transcription subunit 1.1)
- ida-1 (Receptor-type tyrosine-protein phosphatase-like ida-1)
- pkd-2 (Polycystin-2)
- ldb-1 (LIM domain-binding protein 1;LIM interaction domain-containing protein)
- eat-20 (Abnormal pharyngeal pumping eat-20)
- ins-2 (putative insulin-like peptide beta-type 2)
- bbs-8 (Tetratricopeptide repeat protein 8)
- cwp-5 (Coexpressed With Polycystins)
- bbs-5 (BBSome complex member bbs-5)
- mab-3 (Protein male abnormal 3)
- gly-2 (Alpha-1,6-mannosylglycoprotein 6-beta-N-acetylglucosaminyltransferase)
- nphp-1 (Nephrocystin-1-like protein)
- osm-12 (BBSome complex member bbs-7)
- mab-20 (Semaphorin-2A)
- stam-1 (Signal transducing adapter molecule 1)

Gene set: R6B(WBbt:0008402)
